metal resistance: increased (chromium trioxide)
Saccharomyces cerevisiae S288C, Saccharomyces Genome Database phenotype annotations

Parent terms: is a metal resistance: increased

Genes whose perturbation gives this phenotype (1):
- ARP2 (actin-related protein 2): reduction of function, classical genetics, increase is slight PMID:19628586
